Organism: Mus musculus
Source: miEAA, GO Annotations indirect mature

microRNAs (4):
- mmu-miR-345-3p
- mmu-miR-34b-5p
- mmu-miR-743b-3p
- mmu-miR-743a-3p

microRNA set: regulation of cell projection organization (GO:0031344)
